Regulator: NKX2-8 (NK2 homeobox 8)
Species: Homo sapiens
Database: RegNetwork

Targets (1):
NKX2-8
